# PMC1502453__F5

Organism: Homo sapiens
Source: Harmonizome dataset PFOCR Pathway Figure Associations 2024
Set type: pathway
Association: protein-pathway associations extracted from figures in published literature
Measurement: association by literature curation

Hoxc8-regulated transcriptional network in vivo (Pathway Figure Optical Character Recognition, )

Genes (10):
CD44, CDH11, CTNNB1, EGF, EGFR, FASLG, HOXC8, SMAD1, SMAD4, SMAD6

Study: PMC1502453
Link: https://pfocr.wikipathways.org/figures/PMC1502453__F5.html
